# PMC8020666-pnas.2015855118.sd09.xlsx-LPS 4 Baboon DRSG lowerRes-Ensemble Gene Id IRF6

Organism: Homo sapiens
Source: Enrichr library Rummagene transcription factors
Set type: gene sets mined from supplementary tables of open-access papers
Resource: https://rummagene.com/

Genes (180):
TTL ZNF296 MT1X CCL7 HELB CLEC10A TIFA LIME1 SHOX2 ECE1 LTB4R MSC RAB5A ADCY4 DPYSL5 CCPG1 CPM DCAF15 FLT1 SOS1 PSMA6 ZC3HAV1 PTGS2 WASHC4 ARL8B
GMFB PEF1 FLNB ETNK1 IL1B ATG16L2 NECTIN2 TRIM65 ZYX BTBD19 TRIM14 SNX9 WDR37 ID2 RAPGEF6 ARID5A ETV3L FCRL5 BST2 STING1 BAZ1A RIPK1 ABCC1 ATG7 CCL2
PTGIR CDC42EP2 CCNG2 SRC ABL2 TENT5B SMPDL3A IRF2 COQ8B NPRL2 LIMK2 NOTCH4 BMF CKAP4 PEAK1 WSB1 DOK2 NUB1 TRIM56 RNASE4 STARD4 ANKRD33B ADAR BMX EREG
LLGL2 RELL1 CALHM2 SLFN12L FBXO6 TFRC TFEC DOK1 PPT2 PAFAH2 SLC35A2 TAP1 BRAT1 SPRED2 TNFSF18 CCDC112 MT2A SLC1A2 GLS PIK3C2B IL22 PHLDA1 PSMB9 ATP13A3 SGMS2
IRAK3 KPNB1 PML SDCBP RNF141 OASL RIN3 IL1RN TAPBP EXT1 EEPD1 TLR4 NCOA7 HCRTR1 SRGAP2 ZMYND10 DDX60 SLC71A1 RAB21 SLFN12 TRAK1 STX12 OAS3 PXDC1 KYNU
PELI1 TRAFD1 IL6ST LY9 RASSF1 NIBAN1 PLK2 ELOVL6 RNF157 ATP6AP1 FCER1A GRINA RGL1 RESF1 TNK2 GTPBP2 ZNF182 DSE IRF7 IRAK2 CD300LF SLC39A8 UNC93B1 ASF1B CFLAR
RIN2 ATP2B1 CYP4F22 DYNLT4 PTX3 JAML DENND11 IDH1 CD276 GRHL1 CYBRD1 IRF8 NFAT5 GNRH1 WNT5B MYADM NUDT16L1 OTUD4 NT5C3A ARF1 PIK3AP1 KAZN CLEC6A CASZ1 CSF2
IL16 CPPED1 FCRL3 TRIM36 STAT1

Study: PMC8020666
